Organism: Homo sapiens
Source: COMPARTMENTS (Jensen lab), experiments channel; confidence from 1 to 5
Aspect: cellular component

Genes annotated directly (2):
- GORASP2: confidence 5, HPA
- NPY (neuropeptide Y): confidence 5, HPA

Genes annotated directly: confidence 2, HPA (480):
ESCO2 SLC18B1 AFTPH CYP2D6 WWC1 SPATA31F1 COL18A1 RBFOX1 KAT6A EBAG9 ZNF106 IL17RD ATP2B3 HID1 LACTB2 SYAP1 ZC3HAV1 PSMB6 GCNT3 CALML4 MAX AP1AR POLR3GL ZDHHC7 THAP2
GPALPP1 CDKL3 PSMD6 CPA2 NUCB1 TRIT1 ZNF629 ARHGAP15 CCNI DEPDC5 PDIA5 AP3B2 NBAS TBC1D23 FAM174C ZBTB5 C1QA WDR41 SCRN2 LIFR UBAP1 EAPP PLAGL1 FAM219A YIPF4
PRDM2 SLC35F3 C4orf33 SLC39A14 ATP8B2 EPS8 FURIN TMEM115 ZNF25 QNG1 JAM3 GALNT2 ZNF527 RPUSD1 E2F3 CERT1 COPB1 ZNF622 PPHLN1 MRPL55 ARSA HOXB6 XRN1 CCDC186 SLC68A1
SCAMP2 SYNGR2 ADAT2 ZNF18 CD99 FLNB CCDC170 USP8 POLR1D ZNF75D RNF214 TMEM25 ASIC4 HECW2 SCYL3 HSPB8 COG6 SCAMP4 PEX6 PRKCD KLF17 BICD2 SCPEP1 LAMTOR1 FAR2
STX12 RASGEF1A FBXL8 OSBPL10 CTNND2 FMNL3 ARFIP1 CCAR1 TXNDC15 CD74 FASN JAKMIP2 FUT8 ING2 KCTD15 CPEB4 ZMYND19 GPR108 GCC2 SPINK4 C5orf15 SLC35E1 CYB5D1 POLQ FAM89A
CNKSR1 GORASP1 GPC6 KLF5 MARF1 ACSL4 ZC3H3 YIPF2 APAF1 TGFB3 GRHL1 FANCL GOLPH3 ARMCX3 CCN2 MOK CMTM4 BPNT2 RAB27B GORAB SEMA3C GAK BHLHE40 RER1 STX6
TNNT1 GALNT6 ARL2 GCK PPP1R15B SPRY4 USP53 PDE4DIP PRICKLE2 KDF1 THEMIS2 STAC3 TNRC6A AIG1 PDE8A NETO2 PLCB3 CNOT12 WDTC1 RRAGB PSAP POFUT4 SERTAD1 CCDC68 SLC35C1
KCTD17 WDR77 SART1 WDR44 NSUN6 BEND3 COG7 TERF2 CNKSR2 EVA1C TSHZ2 CWC22 MINAR1 ABCG1 TIMP1 USP7 ZNF287 FAM20B RFK CPQ STARD9 ACBD3 ANKRD49 SLC30A7 DDX31
TYMP IL18 SUN3 TP53I11 PI4KB ESD CWF19L1 VPS28 BTBD8 TRAPPC9 ZNF496 PISD SHLD1 ZCCHC4 CGNL1 AKAP9 RPL12 ZMYND8 SEC14L5 GSKIP ARL2BP MDFIC ARL3 DRAM2 COL16A1
INPPL1 CAV1 CORO6 GLG1 PAM OCEL1 KLHL20 NBN NXN GGA2 LAX1 CDC123 RFC2 MED8 C20orf96 NMT2 LCK H1-0 PEX5 LRRC63 RNF157 BEGAIN USO1 TP73 ITIH2
ARAP1 IGF2R RPRD1A DTX3 TATDN3 ARHGEF11 IRX1 DTNB ANKRD26 VAMP4 MRPL17 NCKAP5 TRIP11 CARD19 MAN1A1 FBXW4 JPH4 NAPRT PRKAR2A SH3BP5L ANGPTL8 ZRANB3 COG4 ARFGAP1 TMEM165
PROSER3 DPP7 MAN2A1 CEP112 TOPBP1 SYNJ2 ADCY6 NUFIP2 ADAMTS20 DENND4C YIPF3 LRBA CCDC25 GTPBP4 SLC35A5 SH3D19 B2M PLEKHA3 MICAL2 OTUD6B GFRA1 CCNB2 CCDC146 SPTB FAM174A
RGL1 SAMD12 TAF7 STX5 ZC3H12C ING5 HYI ARFRP1 CD68 KRT7 GPR107 AKT3 SMIM7 ALX1 APMAP MPPE1 SLC35A2 ZNF32 RBP2 PPM1M VWA5B2 RNPEP SNCB OSBP HSPA6
SORT1 PWP1 TMEM192 ADI1 DEPDC1B ITM2B ZNF569 C9orf85 FRMD4A KCNF1 CCDC110 RHBDD2 LRRC8C EVI5 SLC1A5 UBN2 ZNF326 QSOX1 RUVBL1 COG5 CDC42BPA WDR45B ERI2 SPN RPS6KB1
DLC1 TANGO6 ATP7A GOLGA4 STX10 SNCG MFAP3 TMF1 SMYD3 DVL2 BET1L ASCC3 IL13RA1 SREBF1 CEP85 RAB1B SLC6A17 MYRF GGCT GALK1 RAB20 SLC36A4 ZNF576 RC3H1 RRAGA
CYREN SNAPIN RIN2 SMYD4 GBA2 ACCS EPB41 CHST11 HMOX1 TTC33 GINS4 MYO18A VAPB GOLGA3 CRYL1 IFT74 TAF11 PCMTD1 SDC4 TRIM69 MANEA C2orf80 CD44 CBX4 SGSM3
CIAO1 GLYATL1 MAB21L4 B4GALT1 KASH5 PTPRF HSD17B13 PIDD1 PROS1 QPCTL IGFBP7 CSK ANAPC10 HPS3 COPE OSBPL9 MANSC1 FAM8A1 CUL5 MASP2 ZDHHC3 GPSM1 OLIG2 MPZL3 GOLGA5
FAM199X TRAF3IP2 SPTBN1 TIPIN NCKAP5L SLX9 SEC16A CCDC182 CHEK2 RINT1 ZNF875 TRRAP ARCN1 TEDC1 ARFGEF1 ANKRD40 FABP3 CYB5R2 TOM1L2 PLEKHH3 PUF60 TENT4A TPD52 CD99L2 MGAT2
SIK2 ZBED5 MPLKIP ZNF526 ZNF148 MSH6 EDN1 STX3 TMEM181 SLC43A1 OAZ2 JUND PODXL2 PHACTR2 CDK5RAP3 CHST12 EPN2 EHF TLR5 CCDC91 GBF1 TMED10 ARFGAP2 KLF7 SCLY
LTBR FRMD5 ADAT1 OSBPL11 FBN1

Genes annotated directly: confidence 1, HPA (255):
ABCA7, ABCC8, ACAP3, AJUBA, AKTIP, ALKBH5, AMIGO2, ANKRD45, AP3B1, APBA2, APOB, APP, ARFGAP3, ARFGEF2, ARFIP2, ARHGAP22, ARID3A, ARPC2, ASB7, ASH1L, ATP2C1, ATP6V0A1, ATR, AXIN2, B3GALNT2,
B4GALT3, BNIP2, BROX, BST2, BTN3A3, C17orf75, C6orf132, CARNMT1, CBX1, CCDC69, CCNJ, CD47, CD79B, CDC25A, CDC42EP1, CDC6, CDH1, CDK13, CEP83, CES2, CGN, CHMP6, CHST3, CLEC2D, COG3,
COMMD9, COMTD1, COPA, CRACD, CRACR2A, CRYZ, CSDE1, CST3, CYBRD1, DCBLD2, DDI2, DENND4B, DENND5A, DHRS11, DIAPH2, DMKN, DNAJC28, DNAJC5, DNM2, DUSP10, DYM, EEF2, EFCAB13, EFCAB14, EI24,
EPHA3, EXOC7, FADD, FAM20C, FAM219B, FANCD2, FBXL14, FEZ2, FKBP14, FMNL2, FSTL1, GAL, GLB1, GLCCI1, GLIS3, GLYR1, GNAS, GNG2, GPATCH1, GPR156, GRAMD2B, GZF1, HAUS2, HDAC3, HDAC5,
HOOK3, HSD17B10, HSPA12B, ID1, IER3IP1, IFNE, IFNGR2, IL20RB, IL6ST, INTS11, IPO5, ITGA3, ITGA5, ITPRIPL2, JAG1, JHY, KCNS3, KDM3B, KDM6A, KIF3B, KRT2, LARP7, LIG1, LRIG2, LRRC27,
LRRC28, LYSET, MAML2, MBD1, MBNL3, MDGA1, MED13L, MEST, MIMS1, NAA25, NAB1, NCEH1, NCOA4, NCOA7, NEO1, NTAN1, NUDT18, NYAP1, OGFRL1, OLIG3, PAK1, PARP10, PASK, PDGFRL, PDLIM5,
PGAP4, PLTP, PNCK, PNPLA8, POFUT3, POTEE, POTEF, POTEI, POTEJ, PPIL6, PPP2R5C, PRKAG2, PRKAR2B, PRTFDC1, PRUNE2, PSMB3, PTGR3, PTHLH, PTPRA, QSOX2, R3HDM2, RAB6A, RBM20, RCAN3, RFC1,
RGS10, RIMBP2, RIOK3, RIPOR1, RITA1, RNF121, RNF125, RUNX3, RUSF1, RXRA, RXYLT1, SAXO2, SCAND3, SCOC, SDE2, SERINC5, SF3B4, SGMS1, SIPA1, SIX5, SLC16A2, SLC19A2, SLC30A5, SLC35B3, SLC38A12,
SLC6A9, SLITRK5, SMAP1, SMPDL3B, SNAP25, SP3, SPNS1, SRCAP, SREK1IP1, STX8, SYDE1, SYNC, TALDO1, TBC1D22A, TBC1D5, TBX18, TCP1, TCP11L1, TCTN2, TEAD1, TFAP2A, THOC3, TIAM2, TM9SF3, TMEM184B,
TMEM214, TMEM53, TMEM87B, TRIM68, TRMT10B, TSC22D3, TSPAN3, TSPAN9, UBAC1, UNC45A, USF1, USP32, VAMP7, VPS41, VPS54, VTI1B, WWOX, WWP1, XPA, YIF1A, ZDHHC13, ZDHHC17, ZDHHC9, ZMPSTE24, ZNF140,
ZNF280D, ZNF529, ZNF532, ZSCAN22, ZYG11B

Genes annotated directly: confidence 4, HPA (6):
- GOLM2
- GOPC
- SDF4 (stromal cell derived factor 4)
- ZFPL1 (zinc finger protein like 1)
- GOLGA2 (golgin A2)
- GOLGB1 (golgin B1)

Genes annotated directly: confidence 3, HPA (16):
- BSDC1 (BSD domain containing 1)
- FAM3C (FAM3 metabolism regulating signaling molecule C)
- GCC1 (GRIP and coiled-coil domain containing 1)
- GOLGA1 (golgin A1)
- GOLIM4
- GOLM1
- LMX1A (LIM homeobox transcription factor 1 alpha)
- MAN1A2 (mannosidase alpha class 1A member 2)
- NUCB2 (nucleobindin 2)
- PDXDC1 (pyridoxal dependent decarboxylase domain containing 1)
- RASGRF1 (Ras protein specific guanine nucleotide releasing factor 1)
- SLC30A6 (solute carrier family 30 member 6)
- SLC38A10 (solute carrier family 38 member 10)
- TGOLN2 (trans-golgi network protein 2)
- TJAP1 (tight junction associated protein 1)
- TMEM87A (transmembrane protein 87A)

Term: Golgi apparatus
A membrane-bound cytoplasmic organelle of the endomembrane system that further processes the core oligosaccharides (e.g. N-glycans) added to proteins in the endoplasmic reticulum and packages them into membrane-bound vesicles. The Golgi apparatus operates at the intersection of the secretory, lysosomal, and endocytic pathways.
Identifier: GO:0005794
Synonyms: Golgi complex
Parent terms: is a intracellular membrane-bounded organelle; part of cytoplasm; part of endomembrane system
